Organism: Homo sapiens
Source: Human Phenotype Ontology gene annotations

Genes with this phenotype in their diseases (1):
- SMARCAL1 (SNF2 related chromatin remodeling annealing helicase 1): Schimke immuno-osseous dysplasia (ORPHA:1830, frequent)

Further genes annotated to more specific terms (15):
AK2 BCL11B DCLRE1C IKZF2 IRF4 ITPR3 MAN2B2 NHEJ1 PIK3R1 POLD1 POLD3 PTCRA RAG1 RAG2 SASH3

Phenotype: Abnormal naive CD4+ T cell proportion
Abnormal increase or decrease of the naive CD4+ T cell subpopulation, commonly characterized as CD45RA+, CD45RO-, or CD27+, measured as percentage of total CD4+ T cells in the blood, compared to a reference range for a given sex and age-group. These cells are sometimes also characterized as CD62L+ and CCR7+.
Identifier: HP:0410373
Synonyms: Abnormal naive CD4-positive T cell proportion; Abnormal proportion of CD4+CD45RA+ cells; Abnormal proportion of naive CD4 T cells; Abnormal proportion of naive CD4+ T cells; Abnormal proportion of naive thymus-derived CD4-positive, alpha-beta T cells
Parent terms: is a Abnormal CD4+ T cell subset proportion; is a Abnormal naive T cell proportion
Child terms with annotated genes: Increased naive CD4+ T cell proportion (1); Decreased naive CD4+ T cell proportion (14)
